Compound: troglitazone
Species: Homo sapiens
Database: DSigDB
Evidence: approved drug, PubChem bioassay activity

Targets (22):
- ADORA3 (adenosine A3 receptor): IC50 5.208 uM
- ALOX15B (arachidonate 15-lipoxygenase type B): Potency 10.0 uM
- CA2 (carbonic anhydrase 2): IC50 0.97 uM
- CYP19A1 (cytochrome P450 family 19 subfamily A member 1): Potency 29.8493 uM; Potency 61.1306 uM
- CYP1A2 (cytochrome P450 family 1 subfamily A member 2)
- CYP2C19 (cytochrome P450 family 2 subfamily C member 19)
- CYP2C9 (cytochrome P450 family 2 subfamily C member 9): IC50 4.0 uM
- CYP2D6 (cytochrome P450 family 2 subfamily D member 6 (gene/pseudogene))
- CYP3A4 (cytochrome P450 family 3 subfamily A member 4)
- ESR1 (estrogen receptor 1): ER Potency (uM) 14.9601 uM; Potency 23.7101 uM
- HSPB1 (heat shock protein family B (small) member 1): Ratio Potency (uM) 54.941 uM
- HTR2B (5-hydroxytryptamine receptor 2B): IC50 1.312 uM
- MAOA (monoamine oxidase A): Ki 10.5 uM
- MAOB (monoamine oxidase B): IC50 2.07 uM; Ki 9.5 uM
- MAPK1 (mitogen-activated protein kinase 1): IC50 1.238 uM
- NFE2L2 (NFE2 like bZIP transcription factor 2): Ratio Potency (uM) 10.0676 uM; Potency 10.5901 uM; Ratio Potency (uM) 13.3322 uM; Potency 21.6899 uM
- PPARG (peroxisome proliferator activated receptor gamma): Ratio Potency (uM) 0.026499 uM; Potency 0.0347 uM; Ratio Potency (uM) 0.124423 uM; Potency 0.1343 uM
- TBXAS1 (thromboxane A synthase 1): IC50 2.966 uM
- TDP1 (tyrosyl-DNA phosphodiesterase 1): Potency 9.4411 uM; Potency 12.9953 uM; Potency 21.136 uM
- TP53 (tumor protein p53): Potency 29.8493 uM; Potency 54.4827 uM; Ratio Potency (uM) 58.829 uM
- UGT1A10 (UDP glucuronosyltransferase family 1 member A10): Km 11.0 uM
- UGT1A6 (UDP glucuronosyltransferase family 1 member A6): Ki 20.0 uM
